GO term: noradrenergic neuron differentiation
Species: Homo sapiens
Database: Gene Ontology annotations
Description: The process in which a relatively unspecialized cell acquires specialized features of an noradrenergic neuron, a neuron that secretes noradrenaline.
Identifier: GO:0003357
Synonyms: norepinephrine secreting neuron differentiation
Parent terms: is a neuron differentiation
Child terms with annotated genes: noradrenergic neuron development (3); noradrenergic neuron fate commitment (1)
Aspect: biological process
Evidence codes: IC inferred by curator; IEA electronic annotation; ISS sequence or structural similarity; NAS non-traceable author statement

Genes annotated directly (7):
- SOX4 (SRY-box transcription factor 4): involved in, ISS; IEA
- HAND2 (heart and neural crest derivatives expressed 2): involved in, NAS PMID:16280598
- PHOX2A (paired like homeobox 2A): involved in, NAS PMID:16280598; IC PMID:19573018
- EDNRA (endothelin receptor type A): involved in, IEA
- EDN1 (endothelin 1): involved in, IEA
- PHOX2B (paired like homeobox 2B): involved in, IC PMID:19573018; ISS
- SOX11 (SRY-box transcription factor 11): involved in, ISS; IEA

Further genes annotated to more specific terms (2):
- ASCL1 (achaete-scute family bHLH transcription factor 1)
- INSM1 (INSM transcriptional repressor 1)
